calcium-release channel activity
Homo sapiens, Harmonizome dataset GO Molecular Function Annotations 2023

Catalysis of the transmembrane transfer of a calcium ion by a channel that opens when a specific ligand has been bound by the channel complex or one of its constituent parts. (Gene Ontology, GO_0015278)

Link: http://amigo.geneontology.org/amigo/term/GO:0015278
Set type: molecular function
Association: gene-molecular function associations from curated gene annotations
Measurement: association by literature curation

Genes (18):
- BNIP1 (BCL2 interacting protein 1)
- CLU (clusterin)
- FKBP1B (FKBP prolyl isomerase 1B)
- ITPR1 (inositol 1,4,5-trisphosphate receptor type 1)
- ITPR2 (inositol 1,4,5-trisphosphate receptor type 2)
- ITPR3 (inositol 1,4,5-trisphosphate receptor type 3)
- MCOLN1 (mucolipin TRP cation channel 1)
- MCOLN2 (mucolipin TRP cation channel 2)
- MCOLN3 (mucolipin TRP cation channel 3)
- PKD2 (polycystin 2, transient receptor potential cation channel)
- RASA3 (RAS p21 protein activator 3)
- RYR1 (ryanodine receptor 1)
- RYR2 (ryanodine receptor 2)
- RYR3 (ryanodine receptor 3)
- TPCN1 (two pore segment channel 1)
- TPCN2 (two pore segment channel 2)
- TRPA1 (transient receptor potential cation channel subfamily A member 1)
- TRPV1 (transient receptor potential cation channel subfamily V member 1)
